peripheral T cell tolerance induction (GO:0002458)
Homo sapiens, miEAA, GO Annotations indirect mature

microRNAs (8):
- hsa-miR-143-3p
- hsa-miR-3688-5p
- hsa-miR-409-5p
- hsa-miR-4666a-5p
- hsa-miR-4708-5p
- hsa-miR-4770
- hsa-miR-576-3p
- hsa-miR-6088
